tRNA C5-cytosine methylation
Mus musculus, Gene Ontology annotations

The process whereby a cytosine in a tRNA is methylated at position 5 of the cytosine.

Identifier: GO:0002946
Parent terms: is a tRNA methylation
Child terms with annotated genes: tRNA wobble base cytosine methylation (3)
Aspect: biological process
Evidence codes: IEA electronic annotation; ISO sequence orthology; ISS sequence or structural similarity

Genes annotated directly (1):
- Nsun6 (NOL1/NOP2/Sun domain family member 6): involved in, ISS; IEA; ISO

Further genes annotated to more specific terms (3):
Nsun4, Nsun3, Nsun2
